Gene set: MFE-280
Species: Homo sapiens
Database: Harmonizome dataset GDSC Cell Line Gene Expression Profiles
Set type: cell line
Association: gene-cell line associations by differential expression of gene across cell lines
Measurement: gene expression by microarray

High expression (205):
SPAG11B, PTPN4, NPAS3, GPR39, LYPD1, SPON1, WT1, EMX2, NAB1, SEC62, EYA4, PLXNB1, BRD8, PDIA5, SPHAR, FGF4, STAG1, CNKSR2, BCAM, CDH18, RAB4A, MOSPD2, CELSR2, GRM1, GPN3,
PRKCI, BBOX1, PHF10, ZNF302, ONECUT2, CASP8AP2, ZNF232, FOXO3, ARMCX3, SNRNP40, UBA2, HLTF, PTGDS, SOX17, HIVEP2, FLG, LRIG2, WT1-AS, ATP1A2, SLC35D1, EFHC2, PMCHL1, SLIT2, LOC440895, SIKE1,
NPTX2, MAGEH1, PCK1, ZXDC, LYRM2, PAX8, CDC50A, RAD17, SRSF11, RAPGEF3, NR3C2, FLT4, ADGRL2, CCN6, LRRC31, C1QTNF3, TXK, USP16, TSR2, KAT6B, LIMS1, HPN, PRDM13, USP1, SATL1,
EPM2A, MCOLN3, MID1IP1, CERT1, ATP2A2, PALLD, ARR3, BHLHE41, SREK1, CALCRL, ETV4, ZNF189, UTRN, MAGEF1, CILP, PLEKHA5, TRAPPC2, KRABD4, ARCN1, NDP, PUM1, PRDM10, MTM1, ZNF146, PTCD2,
DOCK9, TRO, MED1, PDGFRL, ZMYM4, RMST, QRSL1, TPK1, CELA3A, DONSON, CDC23, ESYT1, CAPN7, PNMT, REV3L, PEX3, PHGDH, SEC63, NME5, KIAA0753, PRMT7, CYP20A1, KAT7, MAT1A, SETD2,
MFHAS1, PAF1, DMRT1, LEFTY2, TTC4, TLE1, LSM14A, SH3GL3, NAP1L3, RAB5B, ARMC8, APEX2, CLGN, CSPG5, CDH6, KRT23, ZNF512B, BMP7, U2SURP, USP25, SLC33A1, ARHGEF3, VDAC2, ANKRD36B, GZMK,
GARRE1, ADNP, DPP4, ASNS, NFIB, PGM3, RDH14, OFD1, FOXG1, OBSCN, TBP, LGR5, GMPS, UBQLN2, ACYP2, SCGB2A1, CCNE1, RPA1, SIVA1, ZBED2, XRCC1, EGFL6, ITGA8, UQCRFS1, KHDC4,
ULBP2, MAGEL2, NAP1L2, CHST1, ZFX, B3GALNT1, EXOSC7, COQ4, GPR171, POGZ, BLTP2, UCKL1, SAP130, ANAPC10, ZNF287, BDH1, CNPY2, VAV3, SCGB1D2, SIGLEC15, ZCCHC8, SF3B3, RFC4, PSMD4, TAF9,
SENP5, RANBP9, POP4, BCAS2, MRPS22

Low expression (260):
TATDN2, PLAAT2, PANK4, BTN3A2, MRPS16, DCSTAMP, MYL10, POU2F2, ARSA, SIRPB1, TNFAIP6, CLEC4M, PRAMEF5, DMC1, AP2B1, ATP1B4, LMO7, GNRH2, CASP5, TNP2, IGSF9B, CIAPIN1, TAB1, CCL19, COL2A1,
BPI, MICU1, TFIP11, ADAMDEC1, CD28, POLR2J, CLEC5A, GNB1, OR51E2, ADPRH, NUP93, GIMAP4, TRIM48, GRIP2, ATF7IP2, GPR75, RPP25, IL24, TCIRG1, HSD17B2, KCNH4, CORO7, DIAPH3, FCGR2B, CD68,
THPO, N4BP1, ENO1, FTO, KCTD14, GPR157, PARK7, RB1, SMR3A, PRKCSH, ZNF557, MYL2, ELF5, NUTF2, KLHL41, CLDN11, HCRT, MMP12, IFT74, CCL21, CDON, AMPD1, FN3K, BHMT, NSUN3,
ERC1, ACTL6B, IFNA2, LAMB4, GNG13, AIM2, APOBEC3B, HCN2, CHST4, KRT1, PARP12, HRH2, CACNA1I, CEACAM7, EHD1, NPPB, C8A, TACR1, SLCO2B1, MX2, NADK, S100A9, CYLC1, ACSL6, GRIA4,
RBL2, CYP2B7P, ZIM2, PSPC1, SLC66A3, KPNA1, CSH2, UMOD, KIR2DS1, OPRPN, ESRRA, ECD, QTRT2, NTSR1, ADGRE3, IL36G, NDN, PCDHA6, PHF24, TLR7, ZSCAN2, CYTH1, DGUOK, HTR1E, SNUPN,
IL18RAP, NDUFS2, LRRC15, POP1, KLRC3, CALML3, PRSS22, DHX58, PCDHGA11, H1-0, HEATR3, GMPR, CASP4, KYNU, STAMBPL1, GRIN1, FPR1, STIP1, CEACAM1, LPAL2, MYH8, SLC7A7, RNF126P1, EMILIN2, TMEM92,
FOXE3, TRAF1, CNTF, CD248, ACVRL1, EFHD2, WNT1, STAT6, KCNC4, FGF16, CD1D, CDH15, PLN, SLC34A1, DCC, CCN4, COX17, PRKAA1, FCGR2C, PRG2, ALDH1B1, ADGRE1, COL14A1, CRH, MAGEB3,
SPP2, HSPH1, TRIB3, MAPK11, ECHDC1, SRPK3, GDF2, GAGE3, ADAMTS7, LGI1, IFNA5, NEU2, ETV6, TEX12, POLR2C, CELF3, MYL11, ACTL7B, ARSF, IRF2, TNNT3, NIT2, COL5A1, PSMD11, ALDH3B1,
ZNF671, PCDH11X, POMP, OR5I1, SLC9A3, IL1B, ACSM1, DLEU1, GABRA4, GCGR, DPP3, POPDC2, SH2D3C, GHRH, CLEC4A, RETN, ZKSCAN3, KERA, CD3G, CHIA, IGLJ3, MYF5, GJB5, GGTLC2, IGLL1,
MYD88, SEMA3D, HAO2, MMP7, AATF, RPP30, UBB, BTN1A1, SLC26A1, FGR, PAPPA, AKR1C4, P2RX1, TNFRSF9, SERPIND1, DNAI1, TP53AIP1, CCR10, HSPBAP1, LHB, HSD11B1, ONECUT1, DNAJC15, CLSTN1, FBP2,
HOXB8, TMCO1, SERTAD2, PPP1R14B, MLLT10, ATP6V1A, CYP2C8, MAN2B2, WBP4, TSHR
